Organism: Mus musculus
Source: TFLink, small- and large-scale evidence (part 3 of 4)

Targets, continued:
Mff, Mfge8, Mfn1, Mfn2, Mfng, Mfrp, Mfsd11, Mfsd12, Mfsd2a, Mfsd2b, Mfsd6, Mfsd8, Mga, Mgarp, Mgat1, Mgat2, Mgat3, Mgat4a, Mgat4b, Mgat4c, Mgat4d, Mgat5, Mgat5b, Mgll, Mgme1,
Mgrn1, Mgst1, Mgst2, Mgst3, Mia2, Mia3, Mib1, Mib2, Mical1, Mical2, Mical3, Micall2, Micos10, Micos13, Micu1, Micu2, Mid1, Mideas, Midn, Mief1, Mief2, Mien1, Mier1, Mif, Miga2,
Miip, Milr1, Mims2, Minar1, Mindy1, Mindy2, Mindy3, Mindy4, Mindy4b-ps, Mink1, Mios, Mipep, Mis12, Mis18a, Mis18bp1, Misp, Misp3, Mitd1, Mitf, Mix23, Mixl1, Mkks, Mkln1, Mknk1, Mknk2,
Mkrn1, Mkrn2, Mkrn2os, Mlana, Mlec, Mlf1, Mlf2, Mlh1, Mlh3, Mlip, Mllt1, Mllt10, Mllt11, Mllt3, Mllt6, Mlx, Mlxip, Mlycd, Mmaa, Mmab, Mmachc, Mmd, Mme, Mmel1, Mmgt1,
Mmgt2, Mmp11, Mmp12, Mmp13, Mmp14, Mmp15, Mmp23, Mmp25, Mmp28, Mmp3, Mmp7, Mmp9, Mms19, Mmut, Mn1, Mnd1, Mndal, Mnmip1, Mns1, Mnt, Moap1, Mob1a, Mob1b, Mob2, Mob3a,
Mob3c, Mob4, Mobp, Mocs1, Mocs2, Mocs3, Mogat1, Mogs, Mok, Mon1a, Mon1b, Mon2, Morc2a, Morc2b, Morc3, Morf4l1, Morf4l2, Morn1, Morn2, Morn3, Morn4, Morn5, Mosmo, Mospd1, Mospd3,
Mov10l1, Mpc1, Mpc2, Mpdu1, Mpg, Mphosph10, Mphosph8, Mphosph9, Mpl, Mplkip, Mpnd, Mpo, Mpp2, Mpp3, Mpp4, Mpp7, Mprip, Mpst, Mpv17, Mpv17l, Mpv17l2, Mpz, Mpzl1, Mpzl2, Mras,
Mrc2, Mre11a, Mreg, Mrfap1, Mrgbp, Mrgpra2b, Mrgpre, Mrln, Mrm2, Mrnip, Mroh1, Mroh2a, Mroh3, Mroh4, Mroh5, Mroh8, Mrpl1, Mrpl10, Mrpl11, Mrpl12, Mrpl13, Mrpl14, Mrpl15, Mrpl17, Mrpl18,
Mrpl2, Mrpl20, Mrpl21, Mrpl23, Mrpl24, Mrpl27, Mrpl28, Mrpl3, Mrpl30, Mrpl32, Mrpl33, Mrpl34, Mrpl36, Mrpl37, Mrpl38, Mrpl39, Mrpl4, Mrpl40, Mrpl42, Mrpl43, Mrpl44, Mrpl45, Mrpl46, Mrpl47, Mrpl48,
Mrpl49, Mrpl50, Mrpl51, Mrpl52, Mrpl53, Mrpl57, Mrpl58, Mrpl9, Mrps10, Mrps11, Mrps12, Mrps14, Mrps15, Mrps16, Mrps18a, Mrps18b, Mrps18c, Mrps21, Mrps22, Mrps23, Mrps24, Mrps26, Mrps27, Mrps28, Mrps30,
Mrps33, Mrps34, Mrps35, Mrps5, Mrps6, Mrps7, Mrps9, Mrrf, Mrtfa, Mrtfb, Mrto4, Ms4a1, Ms4a18, Ms4a20, Ms4a4c, Ms4a4d, Ms4a8a, Msantd1, Msantd2, Msantd3, Msantd4, Msh2, Msh3, Msh4, Msh5,
Msh6, Msi1, Msi2, Msl1, Msl2, Msl3, Msl3l2, Mslnl, Msmo1, Msmp, Msn, Msra, Msrb1, Msrb3, Mst1, Msx1, Msx2, Mt-Cyb, Mt1, Mt2, Mta2, Mta3, Mtap, Mtarc1, Mtarc2,
Mtbp, Mtch1, Mtch2, Mtcl1, Mtcl2, Mtco1, Mtco2, Mtcp1, Mtdh, Mterf1b, Mterf2, Mterf3, Mtf1, Mtf2, Mtfp1, Mtfr1, Mtfr1l, Mtg1, Mtg2, Mthfd1, Mthfd1l, Mthfd2, Mthfr, Mthfsd, Mtif2,
Mtif3, Mtm1, Mtmr10, Mtmr12, Mtmr14, Mtmr2, Mtmr3, Mtmr4, Mtmr6, Mtmr7, Mtnap1, Mtnd1, Mtnd2, Mtnd5, Mtnd6, Mtnr1b, Mtor, Mtpn, Mtr, Mtres1, Mtrex, Mtrf1l, Mtss1, Mtss2, Mttp,
Mturn, Mtus1, Mtx1, Mtx3, Muc2, Muc21, Muc4, Muc5ac, Muc6, Mucl2, Mul1, Mus81, Mustn1, Mutyh, Mvb12a, Mvb12b, Mvd, Mvk, Mx1, Mx2, Mxd1, Mxd3, Mxd4, Mxi1, Mxra7,
Mxra8, Myadm, Myadml2, Myb, Mybbp1a, Mybl2, Mybpc2, Mybpc3, Mybph, Mycbp, Mycbp2, Mycbpap, Mycl, Mycn, Myd88, Mydgf, Myef2, Myg1, Myh10, Myh13, Myh14, Myh7b, Myh9, Myl10, Myl12a,
Myl12b, Myl4, Myl6, Myl6b, Myl9, Mylip, Mylk4, Mynn, Myo10, Myo15a, Myo15b, Myo16, Myo18a, Myo18b, Myo19, Myo1b, Myo1c, Myo1d, Myo1e, Myo1f, Myo1g, Myo3b, Myo5a, Myo5b, Myo6,
Myo7a, Myo7b, Myo9a, Myo9b, Myod1, Myof, Myom1, Myom2, Myom3, Myoz1, Mypn, Mypop, Myrf, Myrfl, Myrip, Mysm1, Myt1, Myt1l, Myzap, Mzb1, Mzf1, Mzt1, Mzt2, N4bp1, N4bp2,
N4bp2l1, N4bp2l2, N4bp3, Naa11, Naa12, Naa15, Naa16, Naa20, Naa25, Naa30, Naa35, Naa40, Naa50, Naa60, Naa80, Naaa, Naalad2, Nab1, Nab2, Nabp1, Nabp2, Naca, Nacc2, Nadk, Nadk2,
Nae1, Naf1, Naga, Nagk, Naglu, Nagpa, Nags, Naif1, Naip1, Nalf1, Nampt, Nanp, Nap1l1, Nap1l3, Nap1l4, Napa, Napb, Napepld, Napg, Napsa, Narf, Nars1, Nars2, Nat10, Nat8,
Nat8f1, Nat9, Natd1, Nav1, Nav2, Nav3, Naxd, Naxe, Nbas, Nbea, Nbeal1, Nbeal2, Nbr1, Ncald, Ncam1, Ncam2, Ncapd2, Ncapg, Ncapg2, Ncaph, Ncbp1, Ncbp2, Ncbp2as2, Ncbp3, Ncdn,
Ncf2, Ncf4, Nck1, Nck2, Nckap1, Nckap1l, Nckap5l, Nckipsd, Ncln, Ncmap, Ncoa1, Ncoa2, Ncoa4, Ncoa5, Ncoa6, Ncor2, Ncs1, Ncstn, Ndc1, Ndc80, Ndel1, Ndfip1, Ndfip2, Ndor1, Ndrg1,
Ndrg3, Ndst1, Ndufa1, Ndufa10, Ndufa11, Ndufa12, Ndufa13, Ndufa5, Ndufa6, Ndufa7, Ndufa8, Ndufab1, Ndufaf1, Ndufaf2, Ndufaf3, Ndufaf4, Ndufaf6, Ndufaf7, Ndufaf8, Ndufb10, Ndufb2, Ndufb3, Ndufb4, Ndufb5, Ndufb6,
Ndufb7, Ndufc2, Ndufs1, Ndufs3, Ndufs5, Ndufs6, Ndufs7, Ndufs8, Ndufv1, Ndufv2, Ndufv3, Neb, Nebl, Necab2, Necab3, Necap1, Necap2, Nectin1, Nectin2, Nectin3, Nedd1, Nedd4, Nedd4l, Nedd8, Nedd9,
Nefh, Nefm, Negr1, Neil1, Neil3, Nek1, Nek10, Nek11, Nek2, Nek3, Nek4, Nek6, Nek7, Nek8, Nek9, Nelfa, Nelfb, Nelfcd, Nelfe, Nemf, Nemp1, Nemp2, Nenf, Nes, Net1,
Neu1, Neu2, Neu3, Neurl1a, Neurl2, Neurl3, Neurl4, Neurod1, Neurod2, Neurog1, Nexn, Nf1, Nf2, Nfam1, Nfasc, Nfat5, Nfatc2, Nfatc2ip, Nfatc3, Nfe2l1, Nfe2l2, Nfia, Nfib, Nfic, Nfil3,
Nfix, Nfkb1, Nfkb2, Nfkbia, Nfkbib, Nfkbid, Nfkbil1, Nfkbiz, Nfrkb, Nfu1, Nfx1, Nfxl1, Nfya, Nfyb, Nfyc, Ngdn, Ngly1, Ngp, Nherf1, Nherf2, Nhlrc2, Nhlrc3, Nhp2, Niban1, Niban2,
Niban3, Nin, Ninj1, Ninj2, Ninl, Nip7, Nipa2, Nipal2, Nipal3, Nipbl, Nipsnap2, Nipsnap3a, Nipsnap3b, Nisch, Nit1, Nkain1, Nkain2, Nkain3, Nkapd1, Nkapl, Nkd1, Nkd2, Nkiras1, Nkiras2, Nkpd1,
Nktr, Nkx1-2, Nkx2-6, Nkx6-3, Nle1, Nlgn1, Nlgn2, Nlgn3, Nlk, Nlrc3, Nlrc5, Nlrp1a, Nlrp3, Nmbr, Nmd3, Nme1, Nme2, Nme3, Nme4, Nme5, Nme6, Nme7, Nmi, Nmnat1, Nmnat2,
Nmnat3, Nmral1, Nmrk1, Nmt2, Nmu, Nmur1, Nnat, Nnmt, Nnt, Noa1, Noazfp, Nob1, Noct, Nod2, Nol10, Nol11, Nol4, Nol4l, Nol6, Nol7, Nol8, Nol9, Nolc1, Nomo1, Nono,
Nop14, Nop2, Nop56, Nop58, Nopchap1, Nos1, Nos1ap, Nos2, Nosip, Notch1, Notch3, Notch4, Nova1, Noxa1, Noxo1, Npas1, Npat, Npc1, Npc2, Npcd, Npdc1, Npepps, Npff, Npffr1, Nphp1,
Nphp3, Nphp4, Nphs1, Npl, Nploc4, Npm1, Npm2, Npm3, Npnt, Nppc, Npr1, Nprl2, Nprl3, Nptn, Nptxr, Npw, Npy, Nqo2, Nr0b1, Nr0b2, Nr1d1, Nr1h2, Nr1h3, Nr1h4, Nr1h5,
Nr1i2, Nr2c1, Nr2c2, Nr2e1, Nr2f6, Nr3c2, Nr4a3, Nr5a2, Nr6a1, Nradd, Nrarp, Nras, Nrbf2, Nrbp1, Nrcam, Nrdc, Nrde2, Nrep, Nrf1, Nrg2, Nrg3, Nrg4, Nrgn, Nrl, Nrm,
Nrn1l, Nrp1, Nrp2, Nrros, Nrtn, Nrxn1, Nrxn2, Nrxn3, Nsa2, Nsd2, Nsd3, Nsf, Nsfl1c, Nsg1, Nsg2, Nsl1, Nsmaf, Nsmce1, Nsmce2, Nsmce3, Nsmce4a, Nsmf, Nsrp1, Nsun2, Nsun3,
Nsun4, Nsun5, Nsun6, Nsun7, Nt5c2, Nt5c3, Nt5c3b, Nt5dc2, Nt5dc3, Nt5m, Ntan1, Ntaq1, Ntf5, Nthl1, Ntm, Ntmt1, Ntn1, Ntn3, Ntn4, Ntn5, Ntng2, Ntpcr, Ntrk2, Ntsr1, Ntsr2,
Nuak1, Nuak2, Nub1, Nubp1, Nubp2, Nubpl, Nucb1, Nucb2, Nucks1, Nucleolin, Nudc, Nudcd2, Nudcd3, Nudt1, Nudt13, Nudt18, Nudt19, Nudt2, Nudt21, Nudt22, Nudt3, Nudt4, Nudt5, Nudt6, Nudt7,
Nudt8, Nudt9, Nuf2, Nufip2, Numa1, Numb, Numbl, Nup107, Nup133, Nup153, Nup155, Nup160, Nup188, Nup205, Nup210, Nup210l, Nup214, Nup35, Nup42, Nup43, Nup50, Nup54, Nup58, Nup85, Nup88,
Nup93, Nupr1, Nupr2, Nus1, Nusap1, Nutf2, Nvl, Nxf1, Nxn, Nxnl2, Nxpe3, Nxpe5, Nxph1, Nxph3, Nxph4, Nyap1, Nyap2, Nynrin, Oaf, Oard1, Oas1b, Oas2, Oasl1, Oasl2, Oat,
Oaz1, Oaz2, Oaz3, Obscn, Obsl1, Oc90, Ocel1, Ociad1, Ociad2, Ocln, Odad1, Odad3, Odad4, Odaph, Odc1, Odf1, Odf2, Odf2l, Odr4, Ofd1, Oga, Ogdh, Ogdhl, Ogfod1, Ogfod2,
Ogfod3, Ogfr, Ogfrl1, Ogg1, Ogn, Ogt, Oip5, Oit3, Ola1, Olfm1, Olfm3, Olfm5, Olfml2a, Olfml3, Olig2, Olig3, Oma1, Omp, Onecut1, Ooep, Oosp1, Opa1, Opa3, Opalin, Opcml,
Ophn1, Oplah, Opn1sw, Opn3, Oprm1, Optc, Optn, Or10aa1, Or10ad1, Or10ak16, Or10al7, Or10j7, Or10p22, Or11a4, Or11g7, Or11i1, Or12e13, Or13a21, Or13c7b, Or13j1, Or1ab2, Or1e29, Or1f12, Or1f19, Or1i2,
Or1j4, Or1o11, Or1o3, Or1o4, Or1p1, Or1x2, Or2ag16, Or2ag1b, Or2ag2, Or2ag2b, Or2ak6, Or2b11, Or2j6, Or2t1, Or2t35, Or2w2, Or2w3, Or2w3b, Or2y1, Or2y16, Or2y17, Or3a1c, Or4a47, Or4a77, Or4c15b,
Or4f15, Or51e2, Or51l14, Or52b3, Or52h2, Or52k2, Or52u1, Or55b10, Or5ak22, Or5m5, Or6c69, Or6d13, Or6d15, Or6k2, Or8d4, Or8g20, Or8g4, Or8k3, Or8s2, Or8s8, Or9a4, Or9k2, Or9s14, Orai1, Orai2,
Orai3, Orc1, Orc2, Orc3, Orc4, Orc5, Ormdl1, Ormdl2, Ormdl3, Os9, Osbp2, Osbpl10, Osbpl11, Osbpl1a, Osbpl2, Osbpl3, Osbpl5, Osbpl8, Osbpl9, Oscp1, Oser1, Osgin1, Osgin2, Osm, Osmr,
Osr2, Ost4, Ostc, Ostf1, Ostm1, Otof, Otogl, Otop1, Otos, Otub1, Otub2, Otud1, Otud3, Otud4, Otud6b, Otud7a, Otud7b, Otulin, Otx1, Ovca2, Oxct1, Oxgr1, Oxld1, Oxnad1, Oxr1,
Oxsm, Oxsr1, P2rx1, P2rx3, P2rx4, P2rx5, P2rx7, P2ry12, P2ry2, P2ry6, P3h1, P3h2, P3h3, P4ha1, P4ha2, P4hb, Pa2g4, Pabir1, Pabir2, Pabpc1, Pabpc1l, Pabpc2, Pabpc4, Pabpc5, Pabpn1,
Pabpn1l, Pacc1, Pacrg, Pacrgl, Pacs1, Pacs2, Pacsin1, Pacsin2, Pacsin3, Padi2, Padi3, Padi4, Paf1, Pafah1b1, Pafah1b2, Pafah1b3, Pafah2, Pag1, Pagr1a, Pagr1b, Pah, Paics, Paip1, Paip2, Paip2b,
Pak1ip1, Pak2, Pak4, Pak5, Pak6, Pakap, Palb2, Pald1, Palld, Palm, Pals1, Pals2, Pam, Pam16, Pamr1, Pan2, Pan3, Pank1, Pank2, Pank3, Pank4, Panx1, Panx2, Paox, Papln,
Papola, Papolb, Papolg, Papss1, Papss2, Paqr3, Paqr6, Paqr7, Paqr8, Paqr9, Pard3, Pard3b, Pard6b, Pard6g, Park7, Parl, Parm1, Parn, Parp10, Parp11, Parp12, Parp14, Parp16, Parp2, Parp3,
Parp4, Parp6, Parp9, Pars2, Parva, Parvb, Parvg, Pasd1, Pask, Pate2, Pate3, Patj, Patl1, Patl2, Patz1, Pax5, Pax6, Pax7, Paxbp1, Paxip1, Paxx, Pbdc1, Pbk, Pbld1, Pbld2,
Pbrm1, Pbx2, Pbx3, Pbx4, Pcbd1, Pcbd2, Pcbp1, Pcbp2, Pcbp3, Pcbp4, Pcca, Pccb, Pcdh1, Pcdh10, Pcdh12, Pcdh15, Pcdh17, Pcdh20, Pcdh7, Pcdh9, Pcdha11, Pcdhac1, Pcdhb1, Pcdhgc3, Pcdhgc4,
Pcdhgc5, Pced1a, Pced1b, Pcf11, Pcgf1, Pcgf2, Pcgf3, Pcgf5, Pcid2, Pcif1, Pck1, Pck2, Pclo, Pcmt1, Pcmtd1, Pcmtd2, Pcna, Pcnp, Pcnt, Pcnx1, Pcnx2, Pcnx3, Pcnx4, Pcolce, Pcolce2,
Pcp4l1, Pcsk1, Pcsk2, Pcsk4, Pcsk6, Pcsk7, Pctp, Pcx, Pcyox1, Pcyt1a, Pcyt1b, Pcyt2, Pdap1, Pdcd1, Pdcd10, Pdcd2l, Pdcd4, Pdcd5, Pdcd6, Pdcl, Pdcl2, Pdcl3, Pde10a, Pde11a, Pde2a,
Pde3b, Pde4a, Pde4b, Pde4c, Pde4d, Pde4dip, Pde5a, Pde6a, Pde6d, Pde7a, Pde7b, Pde8a, Pde8b, Pde9a, Pdf, Pdgfa, Pdgfb, Pdgfrb, Pdhb, Pdhx, Pdia2, Pdia3, Pdia4, Pdia6, Pdik1l,
Pdilt, Pdk1, Pdk3, Pdlim1, Pdlim2, Pdlim3, Pdlim5, Pdlim7, Pdp1, Pdp2, Pdpn, Pdrg1, Pds5a, Pds5b, Pdss1, Pdss2, Pdxdc1, Pdxk, Pdxp, Pdyn, Pdzd11, Pdzd2, Pdzd7, Pdzd8, Pdzk1,
Pdzk1ip1, Pdzrn4, Peak1, Pear1, Pebp4, Pecam1, Pecr, Peds1, Pef1, Peli1, Peli2, Pelp1, Pemt, Pepd, Pepf, Per1, Per2, Per3, Perm1, Perp, Pes1, Pet117, Pex1, Pex10, Pex11a,
Pex11b, Pex12, Pex13, Pex14, Pex16, Pex19, Pex26, Pex3, Pex5, Pex5l, Pex6, Pex7, Pfas, Pfdn1, Pfdn2, Pfdn6, Pfkfb2, Pfkfb3, Pfkfb4, Pfkl, Pfkm, Pfn1, Pfn2, Pfn4, Pgam1,
Pgap1, Pgap2, Pgap3, Pgap4, Pgbd5, Pgc, Pgd, Pgf, Pgghg, Pggt1b, Pgk1, Pgk2, Pgls, Pglyrp3, Pgm1, Pgm2l1, Pgp, Pgpep1, Pgr, Pgrmc1, Pgrmc2, Pgs1, Phactr1, Phactr2, Phactr3,
Phactr4, Phb1, Phb2, Phc2, Phc3, Pheta1, Pheta2, Phf1, Phf11b, Phf11c, Phf12, Phf13, Phf14, Phf19, Phf2, Phf20, Phf20l1, Phf21a, Phf21b, Phf23, Phf24, Phf3, Phf5a, Phf7, Phf8,
Phgdh, Phgr1, Phip, Phka1, Phkg1, Phkg2, Phlda1, Phlda3, Phldb1, Phldb3, Phlpp1, Phlpp2, Phospho1, Phospho2, Phpt1, Phrf1, Phtf1, Phtf2, Phxr4, Phyh, Phyhd1, Phyhip, Phyhipl, Phykpl, Pi16,
Pi4k2a, Pi4k2b, Pi4ka, Pi4kb, Pianp, Pias1, Pias2, Pias3, Pias4, Pibf1, Picalm, Pick1, Pidd1, Pierce2, Piezo1, Pif1, Piga, Pigc, Pigf, Pigg, Pigk, Pigl, Pigm, Pign, Pigo,
Pigp, Pigq, Pigt, Pigv, Pigw, Pigx, Pigyl, Pigz, Pih1d1, Pih1d2, Pik3ap1, Pik3c2a, Pik3c2b, Pik3c3, Pik3ca, Pik3cd, Pik3cg, Pik3ip1, Pik3r1, Pik3r2, Pik3r3, Pik3r4, Pik3r5, Pik3r6, Pikfyve,
Pim2, Pim3, Pimreg, Pin1, Pin1rt1, Pink1, Pip4k2a, Pip4k2b, Pip4k2c, Pip4p1, Pip5k1c, Pip5kl1, Pipox, Pir, Pirt, Pisd, Pithd1, Pitpna, Pitpnb, Pitpnc1, Pitpnm1, Pitpnm2, Pitpnm3, Pitx1, Pitx2,
Piwil4, Pja1, Pja2, Pjvk, Pkd1, Pkd1l1, Pkd1l3, Pkd2l2, Pkdcc, Pkia, Pkib, Pkig, Pkm, Pkmyt1, Pkn1, Pkn2, Pknox1, Pknox2, Pkp1, Pkp2, Pkp3, Pkp4, Pla1a, Pla2g12a, Pla2g12b,
Pla2g15, Pla2g2a, Pla2g2c, Pla2g2d, Pla2g2e, Pla2g2f, Pla2g4a, Pla2g4b, Pla2g4d, Pla2g5, Pla2g6, Pla2g7, Pla2r1, Plaat5, Plac8, Plag1, Plagl1, Plagl2, Platr25, Plaur, Plb1, Plbd2, Plcb2, Plcb3, Plcb4,
Plcd3, Plce1, Plcg1, Plcg2, Plch1, Plch2, Plcl1, Plcl2, Plcxd1, Pld1, Pld2, Pld3, Pld4, Plec, Plek, Plek2, Plekha2, Plekha4, Plekha5, Plekha6, Plekha7, Plekha8, Plekhb1, Plekhb2, Plekhd1,
Plekhf2, Plekhg1, Plekhg2, Plekhg3, Plekhg4, Plekhg5, Plekhh1, Plekhh3, Plekhm1, Plekhm2, Plekhm3, Plekho1, Plekho2, Plg, Plgrkt, Plin1, Plin3, Plin4, Plk1, Plk3, Plod2, Plod3, Plpbp, Plpp1, Plpp5,
Plpp6, Plppr1, Plppr2, Plppr3, Plppr4, Plrg1, Pls1, Plscr1l1, Plscr2, Plscr3, Plvap, Plxdc2, Plxna1, Plxna2, Plxna3, Plxnb1, Plxnb2, Plxnb3, Plxnc1, Plxnd1, Pm20d1, Pm20d2, Pmaip1, Pmepa1, Pmf1,
Pml, Pmm1, Pmm2, Pmp22, Pmpca, Pmpcb, Pms1, Pms2, Pnisr, Pnkd, Pnkp, Pnma1, Pnma2, Pnmt, Pnn, Pnpla2, Pnpla6, Pnpla7, Pnpla8, Pnpo, Pnpt1, Pnrc1, Pnrc2, Poc1a, Poc1b,
Poc5, Podn, Podnl1, Podxl2, Pofut1, Pofut2, Pofut4, Pogk, Poglut1, Poglut2, Poglut3, Pogz, Pola1, Pold1, Pold3, Pold4, Poldip2, Poldip3, Pole, Pole2, Pole3, Pole4, Polg, Polg2, Polh,
Poli, Polk, Polm, Poln, Polq, Polr1a, Polr1c, Polr1d, Polr1e, Polr1f, Polr1h, Polr1has, Polr2a, Polr2b, Polr2c, Polr2e, Polr2g, Polr2h, Polr2i, Polr2j, Polr2k, Polr2l, Polr2m, Polr3b, Polr3c,
Polr3d, Polr3e, Polr3f, Polr3g, Polr3gl, Polr3h, Polr3k, Polrmt, Pom121, Pomgnt1, Pomgnt2, Pomk, Pomp, Pomt1, Pomt2, Pon2, Pop1, Pop4, Pop5, Pop7, Por, Postn, Pot1b, Pou1f1, Pou2af1,
Pou2af3, Pou2f1, Pou2f2, Pou3f3, Pou3f4, Pou4f1, Pou6f1, Ppa1, Ppa2, Ppan, Ppard, Pparg, Ppargc1a, Ppargc1b, Ppat, Ppcdc, Ppdpf, Ppef2, Ppfia1, Ppfia2, Ppfia3, Ppfia4, Ppfibp1, Ppfibp2, Pphln1,
Ppia, Ppib, Ppie, Ppif, Ppig, Ppih, Ppil1, Ppil2, Ppil4, Ppil6, Ppip5k1, Ppl, Ppm1a, Ppm1b, Ppm1d, Ppm1e, Ppm1f, Ppm1g, Ppm1h, Ppm1j, Ppm1l, Ppm1m, Ppm1n, Ppme1, Ppox,
Ppp1ca, Ppp1cb, Ppp1cc, Ppp1r10, Ppp1r11, Ppp1r12a, Ppp1r12b, Ppp1r12c, Ppp1r13b, Ppp1r13l, Ppp1r14b, Ppp1r15b, Ppp1r16a, Ppp1r16b, Ppp1r18, Ppp1r1a, Ppp1r1b, Ppp1r2, Ppp1r21, Ppp1r26, Ppp1r35, Ppp1r37, Ppp1r3b, Ppp1r3d, Ppp1r3e,
Ppp1r3f, Ppp1r42, Ppp1r8, Ppp1r9a, Ppp1r9b, Ppp2ca, Ppp2cb, Ppp2r1a, Ppp2r1b, Ppp2r2b, Ppp2r2d, Ppp2r3a, Ppp2r3c, Ppp2r3d, Ppp2r5a, Ppp2r5b, Ppp2r5c, Ppp2r5d, Ppp2r5e, Ppp3ca, Ppp3cb, Ppp3cc, Ppp3r1, Ppp4c, Ppp4r1,
Ppp4r2, Ppp4r3a, Ppp4r3b, Ppp4r4, Ppp5c, Ppp6c, Ppp6r1, Ppp6r3, Pprc1, Ppt1, Ppt2, Pptc7, Ppwd1, Ppy, Pqbp1, Pradc1, Prag1, Pram1, Pramel12, Pramel17, Pramel22, Prb1c, Prc1, Prcc, Prcd,
Prcp, Prdm1, Prdm10, Prdm11, Prdm12, Prdm13, Prdm14, Prdm15, Prdm16, Prdm4, Prdm6, Prdm9, Prdx1, Prdx3, Prdx5, Prdx6, Prdx6b, Prelid1, Prelid2, Prelid3a, Prelid3b, Prelp, Prep, Prepl, Prex1,
Prex2, Prg4, Prickle1, Prickle2, Prickle4, Prim2, Prima1, Primpol, Prkaa1, Prkaa2, Prkab1, Prkab2, Prkaca, Prkacb, Prkag1, Prkag2, Prkag3, Prkar1a, Prkar1b, Prkar2a, Prkar2b, Prkca, Prkcb, Prkcd, Prkce,
Prkcg, Prkch, Prkci, Prkcq, Prkcsh, Prkcz, Prkdc, Prkg1, Prkg2, Prkn, Prkra, Prkrip1, Prkx, Prl2c3, Prlhr, Prlr, Prmt2, Prmt3, Prmt5, Prmt7, Prmt9, Prn, Prnp, Prob1, Proc,
Proca1, Prodh, Prodh2, Prok1, Prokr1, Prom1, Prom2, Prop1, Prorp, Prorsd1, Pros1, Proser1, Proser3, Prox1, Prox2, Prpf19, Prpf3, Prpf31, Prpf38a, Prpf38b, Prpf39, Prpf4, Prpf40a, Prpf40b, Prpf6,
Prpf8, Prps1, Prpsap1, Prr11, Prr12, Prr13, Prr14, Prr14l, Prr15, Prr15l, Prr18, Prr23a1, Prr3, Prr33, Prr36, Prr5, Prr7, Prrc1, Prrc2a, Prrc2b, Prrc2c, Prrg2, Prrg3, Prrg4, Prrt1b,
Prrt2, Prrx2, Prss12, Prss30, Prss32, Prss34, Prss36, Prss44, Prss50, Prss54, Prss57, Prss58, Prtn3, Prune1, Prune2, Prx, Prxl2a, Prxl2b, Prxl2c, Psap, Psat1, Psd2, Psd3, Psd4, Psen1,
Psen2, Psg20, Psip1, Pskh1, Psma1, Psma2, Psma3, Psma4, Psma5, Psma6, Psma7, Psmb1, Psmb2, Psmb3, Psmb6, Psmb7, Psmb8, Psmb9, Psmc1, Psmc2, Psmc3, Psmc4, Psmc5, Psmc6, Psmd1,
Psmd10, Psmd11, Psmd12, Psmd13, Psmd2, Psmd3, Psmd4, Psmd5, Psmd6, Psmd8, Psmd9, Psme1, Psme2, Psme3, Psme3ip1, Psme4, Psmf1, Psmg1, Psmg2, Pspc1, Psph, Psrc1, Pstk, Pstpip1, Pstpip2,
Ptafr, Ptbp1, Ptbp3, Ptcd1, Ptcd2, Ptch1, Ptch2, Ptchd1, Ptdss2, Pten, Pter, Ptgdr2, Ptger2, Ptger3, Ptger4, Ptges, Ptges2, Ptges3, Ptges3l, Ptgfrn, Ptgir, Ptgis, Ptgr2, Ptgr3, Ptgs1,
Pth, Pth1r, Pth2r, Pthlh, Ptk2, Ptk2b, Ptk7, Ptma, Ptms, Ptov1, Ptp4a1, Ptp4a2, Ptp4a3, Ptpa, Ptpn1, Ptpn12, Ptpn13, Ptpn14, Ptpn18, Ptpn2, Ptpn20, Ptpn22, Ptpn23, Ptpn3, Ptpn4,
Ptpn5, Ptpn6, Ptpn7, Ptpra, Ptprc, Ptprcap, Ptpre, Ptprf, Ptprj, Ptprn, Ptpro, Ptprr, Ptprs, Ptpru, Ptrh2, Ptrhd1, Pts, Pttg1, Pttg1ip, Pum1, Pum2, Pum3, Pura, Purb, Pus1,
Pus10, Pus3, Pus7l, Pusl1, Pwp1, Pwp2, Pwwp2a, Pwwp2b, Pwwp3a, Pxdc1, Pxdn, Pxk, Pxmp4, Pxn, Pxylp1, Pycard, Pycr1, Pycr2, Pygb, Pygl, Pygm, Pym1, Pyroxd1, Qars1, Qdpr,
Qki, Qpctl, Qprt, Qrfp, Qrich1, Qrich2, Qrsl1, Qsox1, Qsox2, Qtgal, Qtman, Qtrt1, Qtrt2, R3hcc1, R3hcc1l, R3hdm1, R3hdm2, R3hdm4, R3hdml, Rab10, Rab11a, Rab11b, Rab11fip1, Rab11fip2, Rab11fip3,
Rab11fip4, Rab12, Rab13, Rab14, Rab15, Rab18, Rab1a, Rab1b, Rab21, Rab22a, Rab23, Rab24, Rab25, Rab27a, Rab28, Rab2a, Rab2b, Rab31, Rab33b, Rab34, Rab35, Rab36, Rab37, Rab38, Rab39a,
Rab3a, Rab3b, Rab3c, Rab3d, Rab3gap1, Rab3gap2, Rab3il1, Rab3ip, Rab40b, Rab40c, Rab43, Rab44, Rab4a, Rab4b, Rab5a, Rab5b, Rab5c, Rab5if, Rab6a, Rab6b, Rab7, Rab7b, Rab8a, Rab8b, Rabac1,
Rabep1, Rabep2, Rabepk, Rabgap1, Rabgap1l, Rabgef1, Rabggta, Rabggtb, Rabif, Rabl6, Rac1, Rac2, Rac3, Racgap1, Rack1, Rad17, Rad18, Rad21, Rad23b, Rad51ap1, Rad51b, Rad51c, Rad51d, Rad52, Rad54b,
Rad54l2, Rad9a, Rad9b, Radil, Raf1, Rag1, Rai1, Rai14, Rai2, Rala, Ralb, Ralbp1, Ralgapa1, Ralgapa2, Ralgapb, Ralgds, Ralgps1, Ralgps2, Raly, Ramac, Ramp1, Ramp2, Ramp3, Ran, Ranbp1,
Ranbp10, Ranbp2, Ranbp3, Ranbp3l, Ranbp9, Rangap1, Rangrf, Rap1a, Rap1b, Rap1gap, Rap1gap2, Rap1gds1, Rap2a, Rap2c, Rapgef1, Rapgef2, Rapgef3, Rapgef4, Rapgef5, Rapgef6, Rapgefl1, Raph1, Rapsn, Rara, Rarg,
Rarres1, Rarres2, Rars2, Rasa1, Rasa3, Rasa4, Rasal1, Rasal2, Rasd1, Rasd2, Rasgef1a, Rasgef1b, Rasgef1c, Rasgrp2, Rasgrp3, Rasl10a, Rasl10b, Rasl11b, Rassf1, Rassf2, Rassf3, Rassf4, Rassf5, Rassf7, Rassf9,
Rb1, Rb1cc1, Rbak, Rbbp4, Rbbp6, Rbbp7, Rbbp8, Rbck1, Rbfox2, Rbfox3, Rbis, Rbks, Rbl1, Rbm10, Rbm11, Rbm12, Rbm12b1, Rbm14, Rbm15b, Rbm17, Rbm18, Rbm19, Rbm20, Rbm22, Rbm24,
Rbm25, Rbm26, Rbm27, Rbm28, Rbm33, Rbm34, Rbm38, Rbm39, Rbm42, Rbm43, Rbm48, Rbm4b, Rbm5, Rbm6, Rbm7, Rbm8a, Rbms1, Rbms3, Rbmx2, Rbmxl1, Rbp1, Rbp2, Rbp4, Rbpj, Rbpjl,
Rbpms, Rbpms2, Rbsn, Rbx1, Rc3h1, Rc3h2, Rcan1, Rcan2, Rcan3, Rcbtb1, Rcbtb2, Rcc1, Rcc1l, Rcc2, Rccd1, Rce1, Rchy1, Rcl1, Rcn1, Rcn2, Rcn3, Rcor1, Rcor2, Rcor3, Rcsd1,
Rd3, Rdh10, Rdh11, Rdh12, Rdh5, Rdh8, Rdm1, Rdx, Rec114, Rec8, Recql4, Recql5, Reep1, Reep2, Reep3, Reep5, Reep6, Reg1, Rela, Relb, Relch, Rell1, Rell2, Reln, Relt,
Rem2, Ren1, Repin1, Reps1, Rer1, Rere, Resf1, Rest, Ret, Retn, Retnlb, Retreg1, Retreg2, Retreg3, Retsat, Rev1, Rev3l, Rexo1, Rexo2, Rexo4, Rexo5, Rfc1, Rfc2, Rfc3, Rfc4,
Rfc5, Rfesd, Rffl, Rfk, Rflna, Rfng, Rft1, Rftn1, Rfwd3, Rfx1, Rfx2, Rfx3, Rfx4, Rfx5, Rfx7, Rfx8, Rfxank, Rfxap, Rgcc, Rgl1, Rgl2, Rgl3, Rgma, Rgp1, Rgs1,
Rgs10, Rgs11, Rgs12, Rgs13, Rgs14, Rgs16, Rgs19, Rgs2, Rgs22, Rgs3, Rgs6, Rgs7, Rgs8, Rgs9bp, Rgsl1, Rhbdd1, Rhbdd2, Rhbdd3, Rhbdf2, Rhbdl3, Rhd, Rheb, Rhebl1, Rhno1, Rho,
Rhoa, Rhob, Rhobtb1, Rhobtb2, Rhoc, Rhod, Rhof, Rhog, Rhoh, Rhoj, Rhoq, Rhot1, Rhot2, Rhov, Rhpn2, Ribc1, Ribc2, Ric1, Ric8a, Ric8b, Rictor, Rida, Rif1, Rilp, Rilpl1,
Rilpl2, Rimbp2, Rimkla, Rimklb, Rims2, Rims3, Rims4, Rin1, Rin2, Rin3, Ring1, Rinl, Rint1, Riok2, Riok3, Ripk1, Ripk2, Ripk3, Ripk4, Ripor1, Ripor2, Ripor3, Ripply3, Rita1, Rlf,
Rln1, Rmc1, Rmdn1, Rmi1, Rmi2, Rmnd1, Rmnd5a, Rmnd5b, Rmp64, Rnase1, Rnase2a, Rnase2b, Rnase4, Rnase6, Rnaseh1, Rnaseh2a, Rnaseh2b, Rnaseh2c, Rnasek, Rnasel, Rnd1, Rnd2, Rnd3, Rnf10, Rnf103,
Rnf111, Rnf112, Rnf113a2, Rnf114, Rnf115, Rnf121, Rnf122, Rnf123, Rnf126, Rnf128, Rnf130, Rnf138, Rnf139, Rnf14, Rnf141, Rnf145, Rnf149, Rnf150, Rnf152, Rnf157, Rnf166, Rnf167, Rnf168, Rnf169, Rnf170,
Rnf181, Rnf182, Rnf183, Rnf185, Rnf187, Rnf19a, Rnf19b, Rnf2, Rnf20, Rnf208, Rnf213, Rnf214, Rnf216, Rnf220, Rnf225, Rnf24, Rnf26, Rnf31, Rnf32, Rnf34, Rnf38, Rnf39, Rnf4, Rnf40, Rnf41,
Rnf43, Rnf44, Rnf5, Rnf6, Rnf7, Rnf7l, Rnf8, Rnft1, Rnft2, Rngtt, Rnh1, Rnls, Rnmt, Rnpc3, Rnpep, Rnpepl1, Rnps1, Ro60, Robo2, Robo3, Rock1, Rock2, Rogdi, Rom1, Romo1,
Ropn1l, Ror2, Rora, Rorc, Rp1l1, RP23-233O1.1, Rp9, Rpa1, Rpa3, Rpap1, Rpap2, Rpap3, Rpe, Rpf1, Rpf2, Rpgr, Rpgrip1, Rpgrip1l, Rph3al, Rpia, Rpl10, Rpl10a, Rpl11, Rpl12, Rpl13a,
Rpl14, Rpl15, Rpl17, Rpl18, Rpl18a, Rpl19, Rpl21, Rpl22, Rpl22l1, Rpl23, Rpl23a, Rpl24, Rpl26, Rpl27, Rpl27a, Rpl28, Rpl29, Rpl3, Rpl31, Rpl32, Rpl34, Rpl35, Rpl35a, Rpl36, Rpl36a,
Rpl37, Rpl38, Rpl39, Rpl4, Rpl41, Rpl5, Rpl7, Rpl7a, Rpl7l1, Rpl9, Rpl9-ps1, Rpl9-ps6, Rplp0, Rplp1, Rplp2, Rpn1, Rpn2, Rpp14, Rpp21, Rpp25l, Rpp38, Rprd1a, Rprd1b, Rprd2, Rps10,
Rps11, Rps12, Rps13, Rps14, Rps15, Rps16, Rps17, Rps18, Rps19, Rps19bp1, Rps2, Rps20, Rps21, Rps23, Rps25, Rps27, Rps27a, Rps27l, Rps28, Rps3, Rps3a1, Rps5, Rps6, Rps6ka1, Rps6ka2,
Rps6ka3, Rps6ka4, Rps6ka5, Rps6ka6, Rps6kb1, Rps6kb2, Rps6kl1, Rps8, Rps9, Rpsa, Rptor, Rpusd1, Rrad, Rraga, Rragb, Rragc, Rragd, Rras, Rras2, Rrbp1, Rreb1, Rrm1, Rrm2, Rrm2b, Rrn3,
Rrp1, Rrp12, Rrp15, Rrp1b, Rrp7a, Rrp8, Rrp9, Rrs1, Rsad1, Rsad2, Rsbn1, Rsbn1l, Rsl1d1, Rsl24d1, Rsph1, Rsph10b, Rsph14, Rsph3b, Rsph6a, Rsph9, Rspo1, Rspo3, Rspo4, Rspry1, Rsrc1,
Rsrc2, Rsrp1, Rtca, Rtel1, Rtf1, Rtf2, Rtkn, Rtkn2, Rtl3, Rtl6, Rtn2, Rtn3, Rtn4, Rtn4ip1, Rtn4rl1, Rtn4rl2, Rtp1, Rtp2, Rubcn, Rubcnl, Rufy2, Rufy3, Rundc1, Rundc3a, Rundc3b,
Runx2, Runx3, Rusc1, Rusc2, Rusf1, Ruvbl2, Rwdd1, Rwdd3, Rwdd4a, Rxfp2, Rxfp4, Rxra, Rxrb, Rxylt1, Rybp, Ryk, Ryr1, Ryr2, Ryr3, S100a1, S100a10, S100a13, S100a14, S100a3, S100a5,
S100a6, S100g, S100pbp, S100z, S1pr1, S1pr3, Saa1, Saa2, Saa3, Saal1, Sac3d1, Sack1a, Sack1b, Sack1d, Sack1g, Sack1h, Sacm1l, Sacs, Sae1, Safb, Safb2, Sag, Sall2, Sall4, Samd1,
Samd10, Samd11, Samd12, Samd13, Samd14, Samd15, Samd3, Samd4, Samd7, Samd8, Samhd1, Samm50, Samsn1, Samtor, Sanbr, Sap30, Sap30bp, Sap30l, Sapcd1, Sapcd2, Sar1a, Sar1b, Saraf, Sardh, Sarm1,
Sarnp, Sars1, Sars2, Sart1, Sart3, Sash1, Sash3, Sass6, Satb1, Satb2, Sav1, Saxo1, Saxo4, Saxo6, Saysd1, Sbds, Sbf1, Sbf2, Sbk1, Sbno1, Sbno2, Sbsn, Scaf1, Scaf11, Scaf4,
Scaf8, Scai, Scamp1, Scamp2, Scamp3, Scamp4, Scamp5, Scap, Scara5, Scarb1, Scarb2, Scarf2, Sccpdh, Scd1, Scd3, Scfd1, Scfd2, Scg3, Scg5, Scgb1b27, Scgb1c1, Scgn, Schip1, Scimp, Sclt1,
Scly, Scmh1, Scml4, Scn10a, Scn11a, Scn2a, Scn2b, Scn3b, Scn4a, Scn4b, Scn5a, Scn9a, Scnm1, Scnn1a, Scnn1g, Sco1, Sco2, Scoc, Scp2, Scpep1, Scrg1, Scrib, Scrn1, Scrn3, Scrt1,
Scrt2, Sctr, Scube1, Scube2, Scube3, Scyl1, Scyl2, Scyl3, Sdad1, Sdc1, Sdc3, Sdc4, Sdcbp, Sdccag8, Sde2, Sdf2l1, Sdf4, Sdha, Sdhaf2, Sdhb, Sdhc, Sdk1, Sdk2, Sds, Sdsl,
Sec11a, Sec11c, Sec14l1, Sec14l2, Sec14l3, Sec14l4, Sec14l5, Sec16a, Sec16b, Sec22a, Sec22c, Sec23a, Sec23b, Sec23ip, Sec24a, Sec24b, Sec24c, Sec24d, Sec31a, Sec61a1, Sec61a2, Sec61b, Sec61bl, Sec62, Sec63,
Secisbp2, Secisbp2l, Sectm1b, Seh1l, Sel1l, Sel1l3, Selenof, Selenoi, Selenok, Selenom, Selenon, Selenoo, Selenop, Selenos, Selenov, Selenow, Sell, Selp, Selplg, Sem1, Sema3a, Sema3b, Sema3d, Sema3f, Sema3g

Transcription factor: Ebf1 (early B cell factor 1)
